Prr5
Mus musculus, miEAA, miRTarBase mature

microRNAs (9):
mmu-miR-329-3p, mmu-miR-342-3p, mmu-miR-362-3p, mmu-miR-377-3p, mmu-miR-466f-3p, mmu-miR-466i-3p, mmu-miR-466m-3p, mmu-miR-466o-3p, mmu-miR-710
